PD231998
Homo sapiens, Probes & Drugs

Targets (8):
- ALOX15 (arachidonate 15-lipoxygenase): biochemical pActivity 4.5
- AMPC: biochemical pActivity 4.55
- HSD17B10 (hydroxysteroid 17-beta dehydrogenase 10): biochemical pActivity 4.6
- HTT (huntingtin): biochemical pActivity 5.5
- KDM4E (lysine demethylase 4E): biochemical pActivity 4.5
- LMNA (lamin A/C): biochemical pActivity 4.45
- SNCA (synuclein alpha): biochemical pActivity 8.71
- TSHR (thyroid stimulating hormone receptor): biochemical pActivity 5.0
